microRNA set: PHF8
Species: Homo sapiens
Database: miEAA, TransmiR Transcription factors precursor

microRNAs (866):
hsa-mir-548t, hsa-mir-3912, hsa-mir-6750, hsa-mir-4771-2, hsa-mir-637, hsa-mir-6768, hsa-mir-301a, hsa-mir-621, hsa-mir-500a, hsa-mir-548at, hsa-mir-6842, hsa-mir-5009, hsa-mir-4729, hsa-mir-3190, hsa-mir-4730, hsa-mir-3180-5, hsa-mir-548au, hsa-mir-6805, hsa-mir-1278, hsa-mir-320b-1, hsa-mir-145, hsa-mir-501, hsa-mir-3667, hsa-mir-624, hsa-mir-1302-5,
hsa-mir-4508, hsa-mir-10393, hsa-mir-4763, hsa-mir-6516, hsa-mir-2277, hsa-mir-4308, hsa-mir-10399, hsa-mir-1233-2, hsa-mir-6727, hsa-mir-8082, hsa-mir-4723, hsa-mir-6787, hsa-mir-6758, hsa-mir-589, hsa-mir-4644, hsa-mir-3191, hsa-mir-6804, hsa-mir-3657, hsa-mir-1286, hsa-mir-4714, hsa-mir-7110, hsa-mir-6825, hsa-mir-3680-2, hsa-mir-3132, hsa-mir-3917,
hsa-mir-6877, hsa-mir-4687, hsa-mir-4536-2, hsa-mir-3064, hsa-mir-3153, hsa-mir-572, hsa-mir-4516, hsa-mir-188, hsa-mir-3680-1, hsa-let-7e, hsa-mir-554, hsa-mir-4685, hsa-mir-3671, hsa-mir-6513, hsa-mir-1343, hsa-mir-5093, hsa-mir-6771, hsa-mir-608, hsa-mir-1306, hsa-mir-10395, hsa-mir-6782, hsa-mir-1843, hsa-mir-607, hsa-mir-652, hsa-mir-4519,
hsa-mir-1908, hsa-mir-6822, hsa-mir-6884, hsa-mir-613, hsa-mir-4469, hsa-mir-4777, hsa-mir-1255a, hsa-mir-4326, hsa-mir-3175, hsa-mir-4285, hsa-mir-3178, hsa-mir-4482, hsa-mir-6746, hsa-mir-6836, hsa-mir-20a, hsa-mir-1281, hsa-mir-9-1, hsa-mir-4666a, hsa-mir-6879, hsa-mir-6801, hsa-mir-6807, hsa-mir-6827, hsa-mir-3137, hsa-mir-8077, hsa-mir-3158-1,
hsa-mir-3941, hsa-let-7f-2, hsa-mir-580, hsa-mir-3609, hsa-mir-760, hsa-mir-339, hsa-mir-3181, hsa-mir-4735, hsa-mir-635, hsa-mir-6761, hsa-mir-3658, hsa-mir-1270, hsa-mir-609, hsa-mir-6862-2, hsa-mir-3163, hsa-mir-3615, hsa-mir-6765, hsa-mir-502, hsa-mir-559, hsa-mir-4525, hsa-mir-6859-1, hsa-mir-4725, hsa-mir-3180-1, hsa-mir-1284, hsa-mir-1236,
hsa-mir-5090, hsa-mir-21, hsa-mir-6880, hsa-mir-1976, hsa-mir-6866, hsa-mir-3180-2, hsa-mir-32, hsa-mir-6838, hsa-mir-4428, hsa-mir-548ar, hsa-mir-4259, hsa-mir-6844, hsa-mir-4647, hsa-mir-4741, hsa-mir-4427, hsa-mir-4322, hsa-mir-146b, hsa-mir-3177, hsa-mir-7705, hsa-mir-6748, hsa-mir-6081, hsa-mir-4724, hsa-mir-6843, hsa-mir-3691, hsa-mir-4688,
hsa-mir-12115, hsa-mir-1915, hsa-mir-1537, hsa-mir-597, hsa-mir-1184-1, hsa-let-7b, hsa-mir-6857, hsa-mir-4453, hsa-mir-3139, hsa-mir-12129, hsa-mir-4653, hsa-mir-4999, hsa-mir-6816, hsa-mir-661, hsa-mir-6089-1, hsa-mir-553, hsa-mir-1183, hsa-mir-451b, hsa-mir-4713, hsa-mir-4470, hsa-mir-181c, hsa-mir-6840, hsa-mir-3122, hsa-mir-4434, hsa-mir-7851,
hsa-mir-5696, hsa-mir-4664, hsa-mir-503, hsa-mir-659, hsa-mir-15b, hsa-mir-3939, hsa-mir-5690, hsa-mir-10523, hsa-mir-185, hsa-mir-639, hsa-mir-1233-1, hsa-mir-4503, hsa-mir-4728, hsa-mir-3684, hsa-mir-6799, hsa-mir-1914, hsa-mir-4530, hsa-mir-634, hsa-mir-374a, hsa-mir-3193, hsa-mir-10398, hsa-mir-640, hsa-mir-548c, hsa-mir-4736, hsa-mir-3192,
hsa-mir-4635, hsa-mir-200c, hsa-mir-1271, hsa-mir-6780a, hsa-mir-4515, hsa-mir-6777, hsa-mir-4710, hsa-mir-4646, hsa-mir-4743, hsa-mir-6073, hsa-mir-5582, hsa-mir-3180-3, hsa-mir-4667, hsa-mir-937, hsa-mir-7112, hsa-mir-579, hsa-mir-24-1, hsa-mir-6839, hsa-mir-3133, hsa-mir-25, hsa-mir-6781, hsa-mir-922, hsa-mir-101-1, hsa-mir-3922, hsa-mir-590,
hsa-mir-4690, hsa-mir-6893, hsa-mir-6767, hsa-mir-301b, hsa-mir-644a, hsa-mir-1255b-2, hsa-mir-6730, hsa-mir-6850, hsa-mir-12130, hsa-mir-224, hsa-mir-765, hsa-mir-6511b-1, hsa-mir-1181, hsa-mir-6125, hsa-mir-532, hsa-mir-5006, hsa-mir-6810, hsa-mir-6797, hsa-mir-5087, hsa-mir-4781, hsa-mir-6090, hsa-mir-5706, hsa-mir-6511a-1, hsa-mir-4793, hsa-mir-505,
hsa-mir-7856, hsa-mir-3908, hsa-mir-342, hsa-mir-1287, hsa-mir-125a, hsa-mir-548b, hsa-mir-10396a, hsa-mir-26a-2, hsa-mir-6789, hsa-mir-619, hsa-mir-3157, hsa-mir-99b, hsa-mir-4700, hsa-mir-7706, hsa-mir-6835, hsa-mir-6743, hsa-mir-12122, hsa-mir-550a-2, hsa-mir-638, hsa-mir-1302-9, hsa-mir-2861, hsa-mir-4707, hsa-mir-24-2, hsa-mir-6890, hsa-mir-647,
hsa-mir-4758, hsa-mir-1180, hsa-mir-6830, hsa-mir-6735, hsa-mir-22, hsa-mir-5192, hsa-mir-3619, hsa-mir-1206, hsa-mir-4761, hsa-mir-1296, hsa-mir-484, hsa-mir-6749, hsa-mir-6506, hsa-mir-4518, hsa-mir-6847, hsa-mir-1256, hsa-mir-4680, hsa-mir-19b-1, hsa-mir-3161, hsa-mir-340, hsa-mir-4438, hsa-mir-3677, hsa-mir-26b, hsa-mir-10400, hsa-mir-12114,
hsa-mir-569, hsa-mir-581, hsa-mir-4522, hsa-mir-664b, hsa-mir-4712, hsa-mir-4444-1, hsa-mir-4521, hsa-mir-365b, hsa-mir-425, hsa-mir-6757, hsa-mir-6719, hsa-mir-6736, hsa-mir-6751, hsa-mir-6089-2, hsa-mir-93, hsa-mir-6820, hsa-mir-1229, hsa-mir-3189, hsa-mir-6508, hsa-mir-4489, hsa-mir-5000, hsa-mir-4422, hsa-mir-548aq, hsa-mir-641, hsa-mir-6742,
hsa-mir-6791, hsa-mir-3128, hsa-mir-3675, hsa-mir-6769a, hsa-mir-1277, hsa-mir-345, hsa-mir-12133, hsa-mir-362, hsa-mir-1289-1, hsa-mir-5688, hsa-mir-7976, hsa-mir-1205, hsa-mir-6864, hsa-mir-6501, hsa-mir-7108, hsa-mir-660, hsa-mir-1288, hsa-mir-4766, hsa-mir-632, hsa-mir-4706, hsa-mir-4765, hsa-mir-3125, hsa-mir-3150a, hsa-mir-942, hsa-mir-5697,
hsa-mir-664a, hsa-mir-454, hsa-mir-6734, hsa-mir-16-2, hsa-mir-1234, hsa-mir-1243, hsa-mir-5047, hsa-mir-4748, hsa-mir-4716, hsa-mir-2909, hsa-mir-4727, hsa-mir-6754, hsa-mir-940, hsa-mir-3652, hsa-mir-30c-1, hsa-mir-326, hsa-mir-3614, hsa-mir-3651, hsa-mir-4731, hsa-mir-4691, hsa-mir-4514, hsa-mir-6512, hsa-mir-12127, hsa-mir-6892, hsa-mir-6785,
hsa-mir-627, hsa-mir-5588, hsa-mir-3648-2, hsa-mir-6848, hsa-mir-6862-1, hsa-mir-5684, hsa-mir-3926-1, hsa-mir-6849, hsa-mir-3120, hsa-mir-612, hsa-mir-4295, hsa-mir-6759, hsa-mir-6133, hsa-mir-1302-10, hsa-mir-6871, hsa-mir-6861, hsa-mir-3198-1, hsa-mir-1248, hsa-mir-8066, hsa-mir-6802, hsa-mir-550a-3, hsa-mir-4762, hsa-mir-4774, hsa-mir-92b, hsa-mir-4636,
hsa-mir-210, hsa-mir-6784, hsa-mir-6766, hsa-mir-7846, hsa-mir-378e, hsa-mir-6889, hsa-mir-4668, hsa-mir-548s, hsa-mir-424, hsa-mir-27a, hsa-mir-6883, hsa-mir-3944, hsa-mir-27b, hsa-mir-4498, hsa-mir-198, hsa-mir-8075, hsa-mir-4638, hsa-mir-4512, hsa-mir-7150, hsa-mir-663a, hsa-mir-3618, hsa-mir-7113, hsa-mir-10397, hsa-mir-3650, hsa-mir-5581,
hsa-mir-5188, hsa-mir-4633, hsa-mir-3655, hsa-mir-23b, hsa-mir-3611, hsa-mir-1244-1, hsa-mir-6865, hsa-mir-548al, hsa-mir-504, hsa-mir-4536-1, hsa-mir-5010, hsa-mir-548am, hsa-mir-3909, hsa-mir-4257, hsa-mir-6873, hsa-mir-548aw, hsa-mir-4742, hsa-mir-4641, hsa-mir-6803, hsa-mir-451a, hsa-mir-6856, hsa-mir-4800, hsa-mir-4499, hsa-mir-548j, hsa-mir-1307,
hsa-mir-761, hsa-mir-4754, hsa-mir-4797, hsa-mir-1227, hsa-mir-6815, hsa-mir-4292, hsa-mir-4677, hsa-mir-4473, hsa-mir-3688-2, hsa-mir-3198-2, hsa-mir-6770-1, hsa-mir-571, hsa-mir-6894, hsa-mir-7114, hsa-mir-4782, hsa-mir-1267, hsa-mir-4674, hsa-mir-5004, hsa-mir-548l, hsa-mir-616, hsa-mir-1182, hsa-mir-5094, hsa-mir-330, hsa-mir-629, hsa-mir-545,
hsa-mir-1538, hsa-mir-6881, hsa-mir-4639, hsa-mir-378a, hsa-mir-3978, hsa-mir-4660, hsa-mir-5572, hsa-mir-378j, hsa-mir-6834, hsa-mir-598, hsa-mir-6778, hsa-mir-1291, hsa-mir-4775, hsa-mir-6813, hsa-mir-6775, hsa-mir-18a, hsa-mir-103a-1, hsa-mir-6831, hsa-mir-6756, hsa-mir-101-2, hsa-mir-4779, hsa-mir-4738, hsa-mir-98, hsa-mir-3160-1, hsa-mir-1825,
hsa-mir-17, hsa-mir-2355, hsa-mir-4648, hsa-mir-6732, hsa-mir-3130-2, hsa-mir-148b, hsa-mir-5703, hsa-mir-5194, hsa-mir-6851, hsa-mir-7155, hsa-mir-6084, hsa-mir-1228, hsa-mir-574, hsa-mir-6837, hsa-mir-6875, hsa-mir-3164, hsa-mir-548e, hsa-mir-3162, hsa-mir-1273h, hsa-mir-3913-1, hsa-mir-193a, hsa-mir-4803, hsa-mir-1285-1, hsa-mir-6868, hsa-mir-33b,
hsa-mir-1237, hsa-mir-320b-2, hsa-mir-5692c-2, hsa-mir-548o-2, hsa-mir-4651, hsa-mir-4740, hsa-mir-1539, hsa-mir-6772, hsa-mir-4749, hsa-mir-128-1, hsa-mir-1302-3, hsa-mir-3184, hsa-mir-1292, hsa-mir-6132, hsa-mir-3960, hsa-mir-4757, hsa-mir-3138, hsa-mir-3146, hsa-mir-10392, hsa-mir-1226, hsa-mir-4632, hsa-mir-4726, hsa-mir-6845, hsa-mir-486-1, hsa-mir-6752,
hsa-mir-6800, hsa-mir-11401, hsa-mir-3127, hsa-mir-6808, hsa-mir-671, hsa-mir-568, hsa-mir-548h-3, hsa-mir-7855, hsa-mir-943, hsa-mir-6855, hsa-mir-6753, hsa-mir-6514, hsa-mir-1290, hsa-mir-6726, hsa-mir-6070, hsa-mir-6741, hsa-mir-378i, hsa-mir-6745, hsa-mir-1302-2, hsa-mir-939, hsa-mir-4669, hsa-mir-6796, hsa-mir-500b, hsa-mir-361, hsa-mir-1303,
hsa-mir-625, hsa-mir-626, hsa-mir-4523, hsa-mir-1302-4, hsa-mir-593, hsa-mir-4306, hsa-mir-449b, hsa-mir-611, hsa-mir-6859-3, hsa-mir-5091, hsa-mir-576, hsa-mir-8086, hsa-mir-5585, hsa-mir-4672, hsa-mir-6793, hsa-mir-4258, hsa-mir-6124, hsa-mir-1293, hsa-mir-4676, hsa-mir-10525, hsa-mir-4467, hsa-mir-6853, hsa-mir-4517, hsa-mir-1909, hsa-mir-6824,
hsa-mir-6529, hsa-mir-6075, hsa-mir-6854, hsa-mir-6509, hsa-mir-548ax, hsa-mir-6829, hsa-mir-320e, hsa-mir-153-1, hsa-mir-4747, hsa-mir-6779, hsa-mir-4722, hsa-mir-562, hsa-mir-4487, hsa-mir-26a-1, hsa-mir-3605, hsa-mir-92a-1, hsa-mir-4721, hsa-mir-6833, hsa-mir-6858, hsa-mir-6795, hsa-mir-6769b, hsa-mir-548n, hsa-mir-4750, hsa-mir-4449, hsa-mir-3654,
hsa-mir-4441, hsa-mir-6780b, hsa-mir-3134, hsa-mir-548z, hsa-mir-7703, hsa-mir-558, hsa-mir-1199, hsa-mir-718, hsa-mir-6818, hsa-mir-2278, hsa-mir-6874, hsa-mir-877, hsa-mir-1178, hsa-mir-6790, hsa-mir-33a, hsa-mir-3973, hsa-mir-3143, hsa-mir-6770-3, hsa-mir-3928, hsa-mir-423, hsa-mir-452, hsa-mir-551b, hsa-mir-3610, hsa-mir-6763, hsa-mir-6783,
hsa-mir-499a, hsa-mir-1207, hsa-mir-3678, hsa-mir-3121, hsa-mir-6739, hsa-mir-6817, hsa-mir-636, hsa-mir-4658, hsa-mir-548ac, hsa-mir-378d-2, hsa-mir-141, hsa-mir-6819, hsa-mir-16-1, hsa-mir-4709, hsa-mir-6716, hsa-mir-4753, hsa-mir-6882, hsa-mir-623, hsa-mir-29c, hsa-mir-12119, hsa-mir-933, hsa-mir-107, hsa-mir-658, hsa-let-7a-3, hsa-mir-4659a,
hsa-mir-620, hsa-mir-6886, hsa-mir-628, hsa-mir-561, hsa-mir-148a, hsa-mir-2116, hsa-mir-4767, hsa-mir-4315-1, hsa-mir-1294, hsa-mir-23a, hsa-mir-6821, hsa-mir-5695, hsa-mir-548d-1, hsa-mir-3662, hsa-mir-6740, hsa-mir-583, hsa-mir-7106, hsa-mir-181d, hsa-mir-6717, hsa-mir-3171, hsa-mir-3135a, hsa-mir-6733, hsa-mir-3661, hsa-mir-6505, hsa-mir-3176,
hsa-mir-4263, hsa-mir-648, hsa-mir-4485, hsa-mir-744, hsa-mir-4734, hsa-mir-12124, hsa-mir-4497, hsa-mir-6079, hsa-mir-4637, hsa-mir-3173, hsa-mir-642a, hsa-mir-4673, hsa-mir-6878, hsa-mir-4296, hsa-mir-3613, hsa-mir-15a, hsa-mir-4315-2, hsa-mir-219a-1, hsa-mir-2110, hsa-mir-1266, hsa-mir-544b, hsa-mir-3174, hsa-mir-3936, hsa-mir-1302-11, hsa-mir-12135,
hsa-mir-4804, hsa-mir-3136, hsa-mir-601, hsa-mir-4534, hsa-mir-3180-4, hsa-mir-3942, hsa-let-7i, hsa-mir-186, hsa-mir-3692, hsa-mir-8055, hsa-mir-140, hsa-mir-4795, hsa-mir-1304, hsa-let-7g, hsa-mir-6762, hsa-mir-4655, hsa-mir-7109, hsa-mir-6737, hsa-mir-3188, hsa-mir-3194, hsa-mir-6806, hsa-mir-142, hsa-mir-3124, hsa-mir-6764, hsa-mir-6798,
hsa-mir-4796, hsa-mir-548k, hsa-mir-6738, hsa-mir-6729, hsa-mir-4642, hsa-mir-567, hsa-mir-5001, hsa-mir-4751, hsa-mir-6846, hsa-mir-6852, hsa-mir-548u, hsa-mir-548x, hsa-mir-4479, hsa-mir-4665, hsa-mir-3140, hsa-mir-126, hsa-mir-9898, hsa-mir-30e, hsa-mir-7161, hsa-mir-8064, hsa-mir-548bb, hsa-mir-643, hsa-mir-6786, hsa-mir-1238, hsa-mir-8063,
hsa-mir-449a, hsa-mir-3199-2, hsa-mir-591, hsa-mir-4520-2, hsa-mir-3620, hsa-mir-4435-2, hsa-mir-7974, hsa-mir-4681, hsa-mir-4654, hsa-mir-12136, hsa-mir-5587, hsa-mir-4645, hsa-mir-6869, hsa-mir-95, hsa-mir-6823, hsa-mir-4458, hsa-mir-2467, hsa-mir-3202-1, hsa-mir-6721, hsa-mir-556, hsa-mir-449c, hsa-mir-7845, hsa-mir-564, hsa-mir-1322, hsa-mir-3649,
hsa-mir-4504, hsa-mir-6826, hsa-mir-3165, hsa-mir-7-1, hsa-mir-6832, hsa-mir-103a-2, hsa-mir-4678, hsa-mir-4786, hsa-mir-6755, hsa-mir-144, hsa-mir-4657, hsa-mir-191, hsa-mir-762, hsa-mir-6776, hsa-mir-6794, hsa-mir-4442, hsa-mir-1225, hsa-mir-19a, hsa-mir-3116-1, hsa-mir-8085, hsa-mir-1470, hsa-mir-4732, hsa-mir-3940, hsa-mir-4511, hsa-mir-4466,
hsa-mir-135b, hsa-mir-555, hsa-mir-4448, hsa-mir-6895, hsa-mir-4744, hsa-mir-7111, hsa-mir-6515, hsa-mir-550a-1, hsa-mir-320a, hsa-mir-5193, hsa-mir-766, hsa-mir-4683, hsa-mir-4440, hsa-mir-6747, hsa-mir-4695, hsa-mir-151a, hsa-mir-3155a, hsa-mir-12121, hsa-mir-1204, hsa-mir-586, hsa-mir-10394, hsa-mir-4755, hsa-mir-8072, hsa-mir-4420, hsa-mir-335,
hsa-mir-5189, hsa-mir-6885, hsa-mir-6867, hsa-mir-5187, hsa-mir-130b, hsa-mir-4733, hsa-mir-4784, hsa-mir-3115, hsa-mir-12132, hsa-mir-6812, hsa-mir-29b-2, hsa-mir-106b, hsa-mir-4745, hsa-mir-6728, hsa-mir-5787, hsa-mir-5088
